microRNA set: establishment of chromatin silencing
Species: Homo sapiens
Database: miEAA, miRPathDB GO Biological process mature

microRNAs (1):
- hsa-miR-155-5p
